Organism: Homo sapiens
Source: Harmonizome dataset GeneRIF Biological Term Annotations
Set type: biological term
Association: gene-biological term associations from literature-supported statements describing functions of genes
Measurement: association by literature curation

Genes (15):
- ADIPOQ (adiponectin, C1Q and collagen domain containing)
- BRCA1 (BRCA1 DNA repair associated)
- CDK4 (cyclin dependent kinase 4)
- CDKN2A (cyclin dependent kinase inhibitor 2A)
- IFNG (interferon gamma)
- IL1B (interleukin 1 beta)
- INS (insulin)
- MIR141 (microRNA 141)
- MIR146A (microRNA 146a)
- MIR146B (microRNA 146b)
- MIR320D1 (microRNA 320d-1)
- MMP16 (matrix metallopeptidase 16)
- PRRX1 (paired related homeobox 1)
- SP1 (Sp1 transcription factor)
- TNF (tumor necrosis factor)

Gene list: mir146b5p
